# positive regulation of dendritic spine maintenance

Organism: Rattus norvegicus
Source: Gene Ontology annotations
Aspect: biological process
Evidence codes: IGI genetic interaction; IMP mutant phenotype; ISO sequence orthology

Any process that activates or increases the frequency, rate or extent of dendritic spine maintenance.

Genes annotated directly (8):
- Apoe (apolipoprotein E): acts upstream of or within, ISO
- Erbb4 (erb-b2 receptor tyrosine kinase 4): involved in, IMP PMID:30206770
- Grin1 (glutamate ionotropic receptor NMDA type subunit 1): involved in, IGI with ComplexPortal:CPX-1120, UniProtKB:P05067-VAR_000023 (occurs in hippocampal pyramidal neuron) PMID:17360908
- Ins2 (insulin 2): involved in, ISO
- Nedd9 (neural precursor cell expressed, developmentally down-regulated 9): involved in, ISO
- Pacsin1 (protein kinase C and casein kinase substrate in neurons 1): involved in, IMP PMID:25009255
- Zfp804a (zinc finger protein 804A): involved in, IMP (part of cerebral cortex neuron) PMID:27837918
- Zmynd8 (zinc finger, MYND-type containing 8): involved in, IMP PMID:24117785

Identifier: GO:1902952
Synonyms: up regulation of dendritic spine maintenance; up-regulation of dendritic spine maintenance; upregulation of dendritic spine maintenance
Parent terms: is a positive regulation of cell projection organization; is a regulation of dendritic spine maintenance
Regulates: positively regulates dendritic spine maintenance
